Set: GOBP_PROTEIN_UNFOLDING
Species: Homo sapiens
Database: MSigDB 2026.2.Hs, GO biological process
Description: protein unfolding
Exact source: GO:0043335

Members (12):
VCPIP1, PEX1, UBXN2B, ANGPTL4, PEX6, VCP, AMFR, HSP90AA1, MYOD1, ERP29, UBXN6, PLAA
